microRNA set: acid-sensing ion channel activity (GO:0044736)
Species: Mus musculus
Database: miEAA, GO Annotations indirect mature

microRNAs (2):
- mmu-miR-425-5p
- mmu-miR-692
